Hardikar Syndrome
Rattus norvegicus, Rat Genome Database disease ontology annotations

Identifier: DOID:9003401
Synonyms: cholestasis-pigmentary retinopathy-cleft palate syndrome; HDKR
Parent terms: is a retinitis pigmentosa; is a cholestasis; is a syndrome; is a cleft palate
Evidence codes: ISO sequence orthology

Genes annotated directly (1):
- Med12 (mediator complex subunit 12): ISO from OMIM; ISO from ClinVar PMID:25741868
